Gene list: OSRC2
Species: Homo sapiens
Database: Harmonizome dataset CCLE Cell Line Gene Mutation Profiles
Description: A immortal human kidney-derived cell line cell that has the characteristics: Renal tumor cell from a Japanese. Transplantable to nude mice. (Cell Line Ontology, CLO_0050889)
Set type: cell line
Association: gene-cell line associations by mutation of gene in cell line
Measurement: gene mutation by hybrid capture sequencing

Genes (69):
AAK1, ADGRG4, ALPK2, AMZ2, APC, ARNT, ASPH, BMPR1A, BTRC, CACNB2, CDC42BPA, CEP43, CHRNA5, CLTCL1, CNTN5, CNTN6, CTBP2, DDX10, DNMT3B, DYRK1A, EGF, EPHA4, EPHA6, FBXW7, FLI1,
FLT4, FOXP1, GLI1, GRIA3, GUCY2C, HSP90B1, ITPR2, KDM5A, KLK7, KMT2C, LAMA1, MAP3K14, MAPKBP1, MAST3, MST1R, MYH9, MYLK, NCAM1, NF1, NPAT, NPR1, NR1H2, OBSCN, PDK4, PIK3C2G,
PRKACA, PRKCA, PRKCG, PRKDC, PTEN, RASGRF1, RB1, RPS6KA1, SDHB, SORL1, TGFB3, TIE1, TLK1, TP63, TTN, UBE3B, UBR5, VEGFC, WT1
